Organism: Homo sapiens
Source: Probes & Drugs

Targets (14):
- PKN3 (protein kinase N3): inhibitor; biochemical pActivity 7.25
- MAPK14 (mitogen-activated protein kinase 14): inhibitor; biochemical pActivity 6.51
- CIT (citron rho-interacting serine/threonine kinase): inhibitor; biochemical pActivity 5.76
- RIPK2 (receptor interacting serine/threonine kinase 2): inhibitor; biochemical pActivity 6.3
- CSNK1D (casein kinase 1 delta): inhibitor; biochemical pActivity 7.0
- MAPKAPK2 (MAPK activated protein kinase 2): inhibitor; biochemical pActivity 6.43
- MAPK11 (mitogen-activated protein kinase 11): inhibitor; biochemical pActivity 6.08
- PRKD3 (protein kinase D3): inhibitor; biochemical pActivity 5.85
- TGFBR1 (transforming growth factor beta receptor 1): inhibitor; biochemical pActivity 5.88
- CSNK1E (casein kinase 1 epsilon): inhibitor; biochemical pActivity 6.56
- PRKD2 (protein kinase D2): inhibitor; biochemical pActivity 5.99
- MAPK9 (mitogen-activated protein kinase 9): inhibitor; biochemical pActivity 6.27
- BUB1 (BUB1 mitotic checkpoint serine/threonine kinase): inhibitor; biochemical pActivity 5.77
- ACVR1B (activin A receptor type 1B): inhibitor; biochemical pActivity 6.15

Compound: RO1153853-000
